Organism: Homo sapiens
Source: Gene Ontology annotations
Aspect: molecular function
Evidence codes: IBA biological aspect of ancestor; IDA direct assay; IEA electronic annotation; ISS sequence or structural similarity; TAS traceable author statement

Genes annotated directly (2):
- DNPH1: enables, IDA PMID:25108359; IDA (has input 5-hydroxymethyluridine-2'-deoxy-5'-phosphate(2-); has output 2-deoxy-D-ribofuranose 5-phosphate(2-); has output 5-hydroxymethyluracil) PMID:33833118; IDA (has input 5-hydroxymethyluridine-2'-deoxy-5'-phosphate(2-); has output 2-deoxy-D-ribofuranose 5-phosphate(2-); has output 5-hydroxymethyluracil) PMID:37142196; TAS; 3 more
- DCTD (dCMP deaminase): enables, IDA (has input 5-hydroxymethyldeoxycytidylate(2-); has output 5-hydroxymethyluridine-2'-deoxy-5'-phosphate(2-)) PMID:33833118

GO term: 5-hydroxymethyl-dUMP N-hydrolase activity
Catalysis of the reaction: 5-hydroxymethyl-dUMP + H2O = 2-deoxy-D-ribose 5-phosphate + 5-hydroxymethyluracil.
Identifier: GO:0070694
Parent terms: is a hydrolase activity, hydrolyzing N-glycosyl compounds
